cap-dependent translational initiation (GO:0002191)
Drosophila melanogaster, FlyEnrichr library GO Biological Process GeneRIF Predicted zscore

Set type: genes predicted for the term from their co-expression with genes already linked to it

Genes (98):
- 18w (18 wheeler)
- ab (abrupt)
- AGO1 (Argonaute-1)
- Antp (Antennapedia)
- B-H1 (BarH1)
- bou (boudin)
- bowl (brother of odd with entrails limited)
- brat (brain tumor)
- Btk (Bruton tyrosine kinase)
- btl (breathless)
- CBP (sarcoplasmic calcium-binding protein)
- ci (cubitus interruptus)
- Cip4 (Cdc42-interacting protein 4)
- CtBP (C-terminal Binding Protein)
- dally (division abnormally delayed)
- DCP2 (Decapping protein 2)
- Delta (delta)
- Dlish (Dachs ligand with SH3s)
- dlp (dally-like)
- drl (derailed)
- E(spl)m7-HLH (Enhancer of split m7, helix-loop-helix)
- E(spl)mgamma-HLH (Enhancer of split mgamma, helix-loop-helix)
- ec (echinus)
- EcR (Ecdysone receptor)
- ed (echinoid)
- Egfr (Epidermal growth factor receptor)
- elav (embryonic lethal abnormal vision)
- elB (elbow B)
- emc (extra macrochaetae)
- en (engrailed)
- Eph (Eph receptor tyrosine kinase)
- esn (espinas)
- ewg (erect wing)
- exd (extradenticle)
- eyg (eyegone)
- Fas3 (Fasciclin 3)
- fj (four-jointed)
- fra (frazzled)
- ft (fat)
- fw (furrowed)
- fz (frizzled)
- fz2 (frizzled 2)
- gcm (glial cells missing)
- GILT1 (Gamma-interferon-inducible lysosomal thiol reductase 1)
- Gli (Gliotactin)
- grh (grainy head)
- grn (grain)
- gukh (GUK-holder)
- hbs (hibris)
- heph (hephaestus)
- hh (hedgehog)
- hid (head involution defective)
- hth (homothorax)
- Inx2 (Innexin 2)
- Inx3 (Innexin 3)
- jing (jing)
- kn (knot)
- knk (knickkopf)
- Lrt (Leucine-rich tendon-specific protein)
- Mad (Mothers against dpp)
- mid (midline)
- mirr (mirror)
- N (Notch)
- nkd (naked cuticle)
- nmo (nemo)
- noc (no ocelli)
- Nrg (Neuroglian)
- Nrx-IV (Neurexin IV)
- numb (numb)
- ogre (optic ganglion reduced)
- pcs (parcas)
- pk (prickle)
- PlexB (Plexin B)
- pon (partner of numb)
- Psi (P-element somatic inhibitor)
- pyr (pyramus)
- rib (ribbon)
- robo2 (roundabout 2)
- rst (roughest)
- S (Star)
- salm (spalt major)
- sano (serrano)
- shg (shotgun)
- sinu (sinuous)
- sn (singed)
- Sxl (Sex lethal)
- TBPH (TAR DNA-binding protein-43 homolog)
- tkv (thickveins)
- Toll-7 (Toll-7)
- Tollo (tollo)
- trn (tartan)
- tup (tailup)
- vari (varicose)
- vn (vein)
- vvl (ventral veins lacking)
- wg (wingless)
- wnd (wallenda)
- Wnt4 (Wnt oncogene analog 4)
